Organism: Homo sapiens
Source: miEAA, GO Annotations indirect mature

microRNAs (55):
hsa-miR-1262 hsa-miR-1277-5p hsa-miR-137-3p hsa-miR-146b-5p hsa-miR-17-5p hsa-miR-181c-5p hsa-miR-186-5p hsa-miR-190a-3p hsa-miR-193b-3p hsa-miR-199b-5p hsa-miR-19a-3p hsa-miR-20a-5p hsa-miR-218-1-3p hsa-miR-218-5p hsa-miR-221-3p hsa-miR-222-3p hsa-miR-2276-5p hsa-miR-26a-2-3p hsa-miR-26a-5p hsa-miR-335-5p hsa-miR-33a-5p hsa-miR-33b-5p hsa-miR-34a-5p hsa-miR-3680-3p hsa-miR-3692-5p
hsa-miR-4305 hsa-miR-4326 hsa-miR-4469 hsa-miR-4490 hsa-miR-4504 hsa-miR-450b-5p hsa-miR-4524b-3p hsa-miR-4635 hsa-miR-4686 hsa-miR-4691-5p hsa-miR-4701-3p hsa-miR-4774-5p hsa-miR-5011-5p hsa-miR-507 hsa-miR-517-5p hsa-miR-549a-3p hsa-miR-557 hsa-miR-5585-3p hsa-miR-5684 hsa-miR-582-3p hsa-miR-6071 hsa-miR-642a-5p hsa-miR-6507-5p hsa-miR-6736-5p hsa-miR-6749-3p
hsa-miR-6792-3p hsa-miR-6882-3p hsa-miR-6892-3p hsa-miR-8063 hsa-miR-93-3p

microRNA set: Kit signaling pathway (GO:0038109)
